# LINC01620

Organism: Homo sapiens
Source: Enrichr library lncHUB lncRNA Co-Expression
Set type: genes whose expression correlates most with the named gene across public RNA-seq samples
Resource: https://amp.pharm.mssm.edu/lnchub/

Genes (100):
A1BG ABCG5 ABCG8 ACOT12 ACSM5 ADH1A ADH4 ADH6 AFM AGXT AKR1D1 AMBP AMDHD1 ANG APOA5 APOC3 APOC4 APOF ARG1 ARID3C ASPDH C17orf100 C6 C8A C8B
C9 CA5A CFHR2 CFHR3 CIDEB CPB2 CPN2 CYP2B6 CYP2C8 CYP2C9 CYP4A22 CYP4F2 CYP8B1 DHODH F11 F12 F9 FETUB FTCD FUOM GBP7 GCKR GLYCTK GYS2 HAAO
HAO1 HP HPR HPX HSD17B13 HSD17B6 IL27 ITIH1 ITIH4 KDM8 KLKB1 LEAP2 LPA MASP2 MAT1A MST1 NR1I3 OTC PFKFB1 PIPOX PLG PLGLB1 PLGLB2 PON1 PON3
PROC PROZ PXMP2 RBP4 RDH16 RGPD2 RIDA SAA4 SARDH SERPINA10 SERPINA11 SERPINA4 SERPINC1 SLC10A1 SLC22A1 SLC25A47 SLC27A5 SLC38A4 SPRYD4 TFR2 TLCD4 TTC36 UGT2B10 UPB1 UROC1
